Organism: Xenopus tropicalis
Source: Alliance of Genome Resources disease annotations
Evidence codes: IEA electronic annotation

Associated genes (1):
- clcn6 (chloride channel, voltage-sensitive 6): implicated via orthology, IEA based on CLCN6 (Hsa)

Disease: neuronal ceroid lipofuscinosis 15
A neuronal ceroid lipofuscinosis that is characterized by severe global developmental delay apparent in infancy or early childhood and that has material basis in heterozygous mutation in the CLCN6 gene on chromosome 1p36.
Identifier: DOID:0061189
Synonyms: childhood-onset neurodegeneration with hypotonia, respiratory insufficiency and brain imaging abnormalities; CLCN6-related condition; CLN15; CONRIBA
Parent terms: is a autosomal dominant disease; is a respiratory failure; is a neuronal ceroid lipofuscinosis; is a eating disorder; is a Neurodevelopmental Disorders; is a Muscle Hypotonia
